Organism: Homo sapiens
Source: Gene Ontology annotations
Aspect: biological process
Evidence codes: IBA biological aspect of ancestor; IEA electronic annotation; IMP mutant phenotype; ISS sequence or structural similarity

Genes annotated directly (6):
- DLG1 (discs large MAGUK scaffold protein 1): involved in, IMP (occurs in T cell) PMID:20551903
- EZR (ezrin): involved in, IMP (occurs in T cell) PMID:20551903
- PKHD1 (PKHD1 ciliary IPT domain containing fibrocystin/polyductin): involved in, ISS
- PAFAH1B1 (platelet activating factor acetylhydrolase 1b regulatory subunit 1): involved in, IEA
- MISP (mitotic spindle positioning): involved in, IMP PMID:23574715
- CEP83 (centrosomal protein 83): involved in, IBA

GO term: establishment of centrosome localization
The directed movement of the centrosome to a specific location.
Identifier: GO:0051660
Synonyms: centrosome positioning; establishment of centrosome localisation
Parent terms: is a centrosome localization; is a establishment of localization in cell; is a establishment of organelle localization
